Organism: Homo sapiens
Source: Enrichr library Orphanet Augmented 2021
Set type: genes associated with a disease
Resource: http://www.orphadata.org/

Genes (102):
- KLK10 (kallikrein related peptidase 10)
- PLA2G2F (phospholipase A2 group IIF)
- LCE1B (late cornified envelope 1B)
- SYT8 (synaptotagmin 8)
- ZNF750 (zinc finger protein 750)
- KRT15 (keratin 15)
- PLA2G4E (phospholipase A2 group IVE)
- KLK7 (kallikrein related peptidase 7)
- KRT6C (keratin 6C)
- GSDMC (gasdermin C)
- PGLYRP3 (peptidoglycan recognition protein 3)
- SERPINB3 (serpin family B member 3)
- DUOXA1 (dual oxidase maturation factor 1)
- KRT6B (keratin 6B)
- ANXA8L1 (annexin A8 like 1)
- SACK1C (scaffolding CK1 anchoring protein C)
- KRT17 (keratin 17)
- IGFL1 (IGF like family member 1)
- KRT16P6 (keratin 16 pseudogene 6)
- LIPK (lipase family member K)
- S100A7 (S100 calcium binding protein A7)
- PGLYRP4 (peptidoglycan recognition protein 4)
- SCEL (sciellin)
- CRCT1 (cysteine rich C-terminal 1)
- RAET1L (retinoic acid early transcript 1L)
- ABCA12 (ATP binding cassette subfamily A member 12)
- RNASE7 (ribonuclease A family member 7)
- NECTIN4 (nectin cell adhesion molecule 4)
- KRT16 (keratin 16)
- GJB3 (gap junction protein beta 3)
- KRT6A (keratin 6A)
- KLK5 (kallikrein related peptidase 5)
- TRIM29 (tripartite motif containing 29)
- KRT16P3 (keratin 16 pseudogene 3)
- SERPINB12 (serpin family B member 12)
- GJB5 (gap junction protein beta 5)
- RPTN (repetin)
- SPRR1B (small proline rich protein 1B)
- FAM25A (family with sequence similarity 25 member A)
- PNLIPRP3 (pancreatic lipase related protein 3)
- S100A14 (S100 calcium binding protein A14)
- KLK8 (kallikrein related peptidase 8)
- CASP14 (caspase 14)
- SPRR2A (small proline rich protein 2A)
- LCE3D (late cornified envelope 3D)
- GRHL3 (grainyhead like transcription factor 3)
- KRT9 (keratin 9)
- GJB4 (gap junction protein beta 4)
- PKP1 (plakophilin 1)
- SULT2B1 (sulfotransferase family 2B member 1)
- KRT5 (keratin 5)
- SDR9C7 (short chain dehydrogenase/reductase family 9C member 7)
- IVL (involucrin)
- KPLCE (KPRP N-terminal and LCE C-terminal like protein)
- SFN (stratifin)
- TNS4 (tensin 4)
- IL36RN (interleukin 36 receptor antagonist)
- KRT14 (keratin 14)
- ALDH3B2 (aldehyde dehydrogenase 3 family member B2)
- SERPINB5 (serpin family B member 5)
- LGALS7 (galectin 7)
- DSG3 (desmoglein 3)
- SDR16C5 (short chain dehydrogenase/reductase family 16C member 5)
- LGALS7B (galectin 7B)
- SPRR2G (small proline rich protein 2G)
- KRT78 (keratin 78)
- COL17A1 (collagen type XVII alpha 1 chain)
- SERPINB13 (serpin family B member 13)
- KRTDAP (keratinocyte differentiation associated protein)
- S100A7A (S100 calcium binding protein A7A)
- LCE1C (late cornified envelope 1C)
- SLURP1 (secreted LY6/PLAUR domain containing 1)
- SPRR2E (small proline rich protein 2E)
- CDSN (corneodesmosin)
- ADGRF4 (adhesion G protein-coupled receptor F4)
- CLCA2 (chloride channel accessory 2)
- FOXN1 (forkhead box N1)
- SPRR2B (small proline rich protein 2B)
- TRPV3 (transient receptor potential cation channel subfamily V member 3)
- DMKN (dermokine)
- SPRR2D (small proline rich protein 2D)
- SPRR4 (small proline rich protein 4)
- PROM2 (prominin 2)
- KPRP (keratinocyte proline rich protein)
- SPRR1A (small proline rich protein 1A)
- LY6D (lymphocyte antigen 6 family member D)
- TP63 (tumor protein p63)
- NCCRP1 (NCCRP1, F-box associated domain containing)
- LCE3E (late cornified envelope 3E)
- CALML3 (calmodulin like 3)
- WFDC5 (WAP four-disulfide core domain 5)
- DSG1 (desmoglein 1)
- FAM25BP (family with sequence similarity 25 member B, pseudogene)
- HEPHL1 (hephaestin like 1)
- ANXA8 (annexin A8)
- SBSN (suprabasin)
- CALML5 (calmodulin like 5)
- FGFBP1 (fibroblast growth factor binding protein 1)
- PSAPL1 (prosaposin like 1)
- GPR87 (G protein-coupled receptor 87)
- A2ML1 (alpha-2-macroglobulin like 1)
- KLK9 (kallikrein related peptidase 9)

Gene list: Isolated focal non-epidermolytic palmoplantar keratoderma ORPHA:448264
